Curated Gene Ontology annotations of one organism
Evidence codes: ISS sequence or structural similarity

host cell cytoplasm (cellular component, GO:0030430)
- 124 (Tail sheath protein): located in, ISS

Organism: Mycobacterium phage Bxz1
